UTP-C complex
Arabidopsis thaliana, Gene Ontology annotations

A protein complex that forms a subcomplex of the 90S preribosome. In S. cerevisiae, it is composed of Rrp7p, Utp22p, Ckb1p, Cka1p, Ckb2p and Cka2p.

Identifier: GO:0034456
Synonyms: Rrp7p-containing subcomplex of 90S preribosome
Parent terms: is a nuclear protein-containing complex; part of nucleolus; part of 90S preribosome
Aspect: cellular component
Evidence codes: IBA biological aspect of ancestor

Genes annotated directly (1):
- AT5G38720 (ribosomal RNA-processing 7 protein): part of, IBA
